# ELL2 (elongation factor for RNA polymerase II 2) (part 1 of 5)

Organism: Homo sapiens
Source: GTRD 20.06
Method: at least one ChIP-seq meta-cluster of the factor in the promoter, -1000 to +100 bp from the transcription start site

Bound genes (12475):
A2M, AAAS, AACS, AAGAB, AAK1, AAMDC, AAMP, AANAT, AAR2, AARS1, AARS2, AARSD1, AASDHPPT, AASS, AATBC, AATF, ABCA15P, ABCA17P, ABCA2, ABCA3, ABCA5, ABCA7, ABCB10, ABCB7, ABCB8,
ABCB9, ABCC10, ABCC11, ABCC4, ABCC5, ABCC5-AS1, ABCC9, ABCD3, ABCD4, ABCE1, ABCF1, ABCF2, ABCF3, ABHD1, ABHD10, ABHD11, ABHD12, ABHD13, ABHD14A, ABHD14A-ACY1, ABHD14B, ABHD16A, ABHD17A, ABHD17B, ABHD2,
ABHD3, ABHD5, ABI2, ABITRAM, ABL1, ABL2, ABLIM2, ABR, ABRAXAS2, ABT1, AC001226.1, AC002310.2, AC002310.4, AC002456.1, AC002470.1, AC004156.1, AC004241.4, AC004771.3, AC004771.4, AC004803.1, AC004825.2, AC004895.1, AC004908.2, AC005224.1, AC005288.1,
AC005332.1, AC005332.4, AC005342.1, AC005520.5, AC005523.1, AC005696.1, AC005759.1, AC005779.2, AC005786.2, AC005972.1, AC005972.3, AC006213.2, AC006449.6, AC006483.2, AC006504.7, AC007029.1, AC007250.1, AC007375.3, AC007405.3, AC007663.3, AC007686.3, AC007728.3, AC007834.1, AC007881.3, AC007952.4,
AC007991.3, AC007998.4, AC008115.1, AC008443.4, AC008572.1, AC008608.2, AC008686.1, AC008734.2, AC008735.2, AC008738.1, AC008763.1, AC008764.6, AC008764.7, AC008825.1, AC008897.2, AC009061.1, AC009097.4, AC009118.2, AC009126.1, AC009133.2, AC009133.4, AC009163.7, AC009309.1, AC009403.2, AC009560.1,
AC009961.1, AC010198.1, AC010271.2, AC010319.3, AC010319.5, AC010325.2, AC010327.5, AC010335.1, AC010336.1, AC010654.1, AC010735.2, AC010761.2, AC010761.5, AC010761.6, AC010973.2, AC010980.1, AC010997.3, AC011445.2, AC011466.1, AC011468.5, AC011472.3, AC011498.1, AC011815.1, AC011815.2, AC012065.1,
AC012306.2, AC012313.7, AC012313.9, AC012358.3, AC012508.1, AC012508.2, AC012615.1, AC013394.1, AC013565.3, AC013726.1, AC013731.1, AC015712.1, AC015726.2, AC015795.1, AC015802.4, AC015813.4, AC015849.2, AC015908.4, AC015912.3, AC015967.1, AC016405.2, AC016738.1, AC016773.1, AC016876.3, AC017083.1,
AC017100.1, AC017104.3, AC018653.1, AC018653.3, AC018680.1, AC018809.2, AC018926.2, AC020659.2, AC020765.2, AC020910.5, AC020922.4, AC020978.4, AC021016.3, AC021188.1, AC021549.1, AC022007.1, AC022098.2, AC022098.4, AC022154.1, AC022201.2, AC022364.1, AC022509.4, AC022613.2, AC022784.3, AC022916.1,
AC023137.1, AC023509.3, AC023790.2, AC024270.3, AC024575.1, AC024909.1, AC025165.5, AC025262.1, AC025287.2, AC025766.1, AC026191.1, AC026202.2, AC026471.1, AC026691.1, AC026785.3, AC027031.2, AC027449.1, AC027451.1, AC027644.3, AC027682.2, AC027682.3, AC034102.3, AC034102.6, AC040914.1, AC044849.1,
AC048341.2, AC051619.6, AC051619.8, AC053503.5, AC064807.3, AC064836.3, AC067750.1, AC067930.1, AC068205.2, AC068389.2, AC068418.1, AC068473.5, AC068580.1, AC068724.1, AC068790.6, AC069148.1, AC069185.1, AC069213.1, AC073050.1, AC073263.2, AC073283.2, AC073314.1, AC073389.1, AC073842.1, AC073842.2,
AC073896.4, AC074032.1, AC074044.1, AC074050.2, AC074286.1, AC078802.1, AC078846.1, AC079174.1, AC079305.1, AC079305.3, AC079313.2, AC079336.1, AC079447.1, AC079610.1, AC080013.5, AC083843.2, AC083880.1, AC084018.1, AC084018.2, AC084082.1, AC084125.1, AC084809.1, AC087239.1, AC087289.2, AC087392.5,
AC087521.3, AC090607.5, AC090630.1, AC090826.2, AC090844.2, AC091045.1, AC091212.1, AC091271.1, AC091965.1, AC092068.1, AC092117.1, AC092143.2, AC092171.4, AC092468.1, AC092720.1, AC092807.2, AC092807.3, AC092920.1, AC092944.1, AC093249.2, AC093484.4, AC093503.1, AC093512.1, AC093904.1, AC095057.2,
AC096649.1, AC098614.1, AC098828.2, AC098850.2, AC098934.4, AC099524.1, AC099811.5, AC100778.2, AC100778.3, AC100788.1, AC100793.2, AC100835.1, AC103591.3, AC103724.3, AC103925.1, AC103952.1, AC104123.1, AC104187.1, AC104472.1, AC104506.1, AC104564.3, AC104564.4, AC104984.1, AC104985.2, AC105137.2,
AC106028.2, AC107373.2, AC108134.2, AC108142.1, AC108868.2, AC109992.2, AC110285.5, AC110285.6, AC110769.2, AC112220.2, AC112236.2, AC112907.1, AC112907.3, AC114271.1, AC114488.3, AC114489.1, AC114956.1, AC114956.3, AC115618.1, AC116021.1, AC116036.2, AC116351.2, AC117394.2, AC117500.3, AC118553.1,
AC118754.2, AC118755.1, AC118755.2, AC120024.1, AC120498.9, AC123768.2, AC124276.1, AC125494.1, AC126177.3, AC126696.1, AC127002.2, AC128687.2, AC128709.1, AC130343.2, AC131235.3, AC132872.1, AC133550.3, AC133552.5, AC134043.2, AC134349.1, AC134772.1, AC135048.3, AC135050.5, AC135178.4, AC137630.3,
AC137834.2, AC139149.1, AC139493.2, AC139530.1, AC142472.1, AC145207.2, AC145285.3, AC145285.6, AC147067.1, AC211433.2, AC211476.2, AC233992.3, AC242426.2, AC242426.3, AC243571.2, AC243585.2, AC244453.2, AC245014.1, AC245014.3, AC245052.1, AC245140.2, AC246785.3, AC254629.1, AC254633.1, ACAA1,
ACACA, ACACB, ACAD10, ACAD11, ACAD8, ACAD9, ACADM, ACADSB, ACAP2, ACAP3, ACAT2, ACBD3, ACBD4, ACBD5, ACBD7, ACCS, ACD, ACER2, ACER3, ACHE, ACIN1, ACLY, ACO1, ACO2, ACOT13,
ACOT7, ACOT8, ACOT9, ACOX1, ACOX3, ACP1, ACP2, ACP6, ACSF3, ACSL3, ACSS2, ACSS3, ACTA2-AS1, ACTB, ACTG1, ACTG1P25, ACTL6A, ACTMAP, ACTN1, ACTN1-DT, ACTN2, ACTN3, ACTN4, ACTR1A, ACTR1B,
ACTR2, ACTR3, ACTR3B, ACTR6, ACVR1, ACVR1C, ACVR2A, ACVR2B, ACY1, ACYP1, ACYP2, AD000671.3, ADAM10, ADAM11, ADAM15, ADAM19, ADAM23, ADAMTS1, ADAMTS10, ADAMTS14, ADAMTS15, ADAMTS17, ADAMTS19, ADAMTS7, ADAMTS7P4,
ADAMTS8, ADAMTS9, ADAMTSL3, ADAMTSL4, ADAMTSL5, ADAP1, ADAP2, ADARB1, ADARB2, ADAT1, ADAT2, ADAT3, ADCK1, ADCK2, ADCK5, ADCY1, ADCY4, ADCYAP1, ADCYAP1R1, ADD1, ADD2, ADD3, ADD3-AS1, ADGB, ADGB-DT,
ADGRA3, ADGRB2, ADGRD1, ADGRE3, ADGRG1, ADGRG3, ADGRG6, ADGRL1, ADGRL1-AS1, ADGRL2, ADGRL3, ADGRV1, ADH5, ADHFE1, ADIPOR2, ADISSP, ADK, ADM, ADNP, ADNP2, ADO, ADORA2A, ADPGK, ADPGK-AS1, ADPRHL1,
ADPRM, ADPRS, ADRA1A, ADRA1B, ADRA2A, ADRA2C, ADRB1, ADRM1, ADSL, ADSS1, ADSS2, AEBP2, AEN, AF111167.1, AFAP1L1, AFDN, AFF1, AFF3, AFF4, AFF4-DT, AFG1L, AFG2A, AFG3L1P, AFMID, AFTPH,
AGAP1, AGAP2, AGAP3, AGBL3, AGBL4, AGBL5, AGBL5-AS1, AGFG1, AGFG2, AGGF1, AGK, AGK-DT, AGL, AGO1, AGO2, AGO3, AGO4, AGPAT1, AGPAT2, AGPAT5, AGPS, AGPS-DT, AGRN, AGTPBP1, AHCTF1,
AHCY, AHCYL1, AHCYL2, AHI1, AHI1-DT, AHNAK, AHNAK2, AHRR, AHSA1, AHSA2P, AIDA, AIFM1, AIFM3, AIG1, AIMP1, AIP, AIRIM, AJ003147.1, AJ003147.2, AJM1, AJUBA, AK1, AK2, AK3, AK4,
AK6, AK7, AK9, AKAP1, AKAP1-DT, AKAP10, AKAP11, AKAP12, AKAP13, AKAP17A, AKAP19, AKAP2, AKAP3, AKAP5, AKAP7, AKAP8, AKAP8L, AKIP1, AKIRIN2, AKR1A1, AKR1B1, AKR7A2, AKT1, AKT1S1, AKT2,
AKTIP, AL008635.1, AL009181.1, AL020996.1, AL021878.2, AL023803.3, AL031432.3, AL031665.2, AL031848.2, AL033528.2, AL034428.1, AL034548.1, AL035420.3, AL035425.2, AL035701.1, AL049597.2, AL049780.2, AL049874.3, AL080276.2, AL109614.1, AL109811.4, AL117335.1, AL118522.1, AL118558.3, AL121906.1,
AL121944.1, AL132642.1, AL133346.1, AL133551.1, AL135905.1, AL136309.4, AL137009.1, AL137802.2, AL137856.1, AL138762.1, AL138767.1, AL138831.1, AL138831.2, AL138885.2, AL138966.2, AL139035.1, AL139099.4, AL139286.2, AL139288.1, AL139384.2, AL139412.1, AL157813.1, AL158151.3, AL158211.3, AL158835.2,
AL160291.1, AL160313.1, AL160411.1, AL161640.1, AL161668.1, AL161729.1, AL161756.1, AL161937.1, AL161938.1, AL162171.1, AL162231.2, AL162258.2, AL162386.2, AL162713.1, AL353622.2, AL353708.1, AL353708.3, AL353732.1, AL353771.1, AL354811.1, AL354824.1, AL354892.1, AL354919.2, AL355001.2, AL355075.4,
AL355490.2, AL356441.1, AL356488.2, AL356740.3, AL356859.1, AL357078.1, AL357127.1, AL357314.1, AL358472.4, AL358790.1, AL358933.1, AL359182.1, AL359317.1, AL359710.1, AL359711.2, AL359764.1, AL359878.1, AL359915.1, AL360012.1, AL360268.1, AL365295.1, AL365436.2, AL390816.2, AL391069.3, AL391262.1,
AL392046.1, AL392089.1, AL442128.2, AL445248.1, AL445490.1, AL449423.1, AL450344.3, AL451069.2, AL512274.1, AL512288.1, AL512506.1, AL512598.1, AL512625.2, AL513211.1, AL590705.1, AL590714.1, AL590787.1, AL590822.1, AL592166.1, AL592494.2, AL596094.1, AL596247.1, AL627171.1, AL645608.1, AL645608.8,
AL645939.4, AL645941.1, AL671710.1, AL672277.1, AL691403.2, AL691459.1, AL691482.3, AL731577.2, AL732314.6, ALAD, ALDH16A1, ALDH18A1, ALDH1A2, ALDH1A3, ALDH1B1, ALDH2, ALDH3A2, ALDH3B1, ALDH4A1, ALDH5A1, ALDH6A1, ALDH7A1, ALDOA, ALG1, ALG10,
ALG10B, ALG11, ALG12, ALG13, ALG14, ALG1L9P, ALG3, ALG5, ALG8, ALKAL1, ALKBH1, ALKBH2, ALKBH3, ALKBH3-AS1, ALKBH4, ALKBH5, ALKBH6, ALKBH7, ALKBH8, ALMS1, ALOX12B, ALOX15, ALOXE3, ALPL, ALS2,
ALS2CL, ALYREF, AMBRA1, AMD1, AMDHD1, AMDHD2, AMER1, AMFR, AMIGO2, AMIGO3, AMMECR1, AMMECR1L, AMN1, AMN1-AS1, AMOT, AMOTL1, AMOTL2, AMPD2, AMPD3, AMZ2, AMZ2P1, ANAPC1, ANAPC10, ANAPC11, ANAPC13,
ANAPC15, ANAPC16, ANAPC2, ANAPC4, ANAPC5, ANAPC7, ANG, ANGEL1, ANGEL2, ANGPTL4, ANGPTL6, ANKAR, ANKEF1, ANKFY1, ANKH, ANKHD1, ANKHD1-DT, ANKHD1-EIF4EBP3, ANKLE2, ANKMY1, ANKMY2, ANKRD1, ANKRD10, ANKRD11, ANKRD12,
ANKRD13A, ANKRD13B, ANKRD13C-DT, ANKRD13D, ANKRD16, ANKRD17, ANKRD17-DT, ANKRD18B, ANKRD20A5P, ANKRD23, ANKRD24, ANKRD27, ANKRD28, ANKRD31, ANKRD33B, ANKRD34C-AS1, ANKRD36, ANKRD36B, ANKRD37, ANKRD39, ANKRD40, ANKRD42, ANKRD42-DT, ANKRD46, ANKRD49,
ANKRD52, ANKRD54, ANKRD6, ANKRD63, ANKRD7, ANKRD9, ANKS1B, ANKS6, ANKUB1, ANKZF1, ANLN, ANO10, ANO3, ANO6, ANO8, ANP32A, ANP32B, ANP32E, ANTKMT, ANTXR2, ANXA1, ANXA11, ANXA2, ANXA2R, ANXA3,
ANXA4, ANXA5, ANXA7, ANXA9, AOPEP, AP000347.2, AP000640.1, AP000692.2, AP000769.2, AP000781.1, AP000864.1, AP000892.1, AP000894.4, AP000911.1, AP000936.1, AP001062.2, AP001107.3, AP001107.5, AP001160.3, AP001178.1, AP001267.1, AP001267.2, AP001363.2, AP001412.1, AP001437.1,
AP001453.1, AP001625.2, AP002478.2, AP003068.1, AP003119.3, AP003174.1, AP003419.2, AP003419.3, AP004609.3, AP005137.2, AP005329.3, AP006287.2, AP006621.1, AP1AR, AP1B1, AP1G1, AP1G2, AP1M1, AP1S1, AP1S2, AP2A1, AP2A2, AP2B1, AP2S1, AP3B1,
AP3D1, AP3M1, AP3M2, AP3S1, AP3S2, AP4B1, AP4E1, AP4M1, AP4S1, AP5B1, AP5S1, AP5Z1, APAF1, APBA1, APBA3, APBB2, APBB3, APC, APC2, APCDD1, APEH, APEX1, APEX2, APH1A, APH1B,
API5, APIP, APLF, APLP2, APOLD1, APOO, APP, APP-DT, APPL2, APRT, APTX, AQP11, AQR, ARAF, ARAP1, ARAP2, ARB2A, AREG, AREL1, ARF1, ARF3, ARF4, ARF5, ARF6, ARFGAP1,
ARFGAP2, ARFGEF1, ARFGEF1-DT, ARFGEF2, ARFGEF3, ARFIP1, ARFIP2, ARFRP1, ARG2, ARHGAP1, ARHGAP11A, ARHGAP11B-DT, ARHGAP19, ARHGAP19-SLIT1, ARHGAP22, ARHGAP28, ARHGAP29-AS1, ARHGAP31-AS1, ARHGAP32, ARHGAP4, ARHGAP40, ARHGAP42, ARHGAP44, ARHGAP5, ARHGAP9,
ARHGDIA, ARHGEF1, ARHGEF10, ARHGEF11, ARHGEF12, ARHGEF17, ARHGEF18, ARHGEF2, ARHGEF2-AS2, ARHGEF28, ARHGEF3, ARHGEF37, ARHGEF39, ARHGEF40, ARID1A, ARID1B, ARID2, ARID3A, ARID3B, ARID4A, ARID4B, ARID5B, ARIH1, ARIH2, ARK2N,
ARL1, ARL10, ARL13B, ARL14EP, ARL15, ARL16, ARL2, ARL2-SNX15, ARL2BP, ARL3, ARL4A, ARL4C, ARL5A, ARL5B, ARL6, ARL6IP1, ARL6IP5, ARL6IP6, ARL8B, ARMC1, ARMC3, ARMC5, ARMC6, ARMC7, ARMC8,
ARMC9, ARMH1, ARMH3, ARMH4, ARNT, ARPC3, ARPC4, ARPC4-TTLL3, ARPC5L, ARPP19, ARRDC1-AS1, ARRDC2, ARRDC3, ARRDC3-AS1, ARSG, ARSJ, ART5, ARTN, ARV1, ARVCF, ASAH2B, ASAP1, ASAP2, ASB16-AS1, ASB6,
ASB7, ASCC1, ASCC2, ASCC3, ASF1B, ASH1L, ASIC1, ASNS, ASPH, ASPHD2, ASPSCR1, ASRGL1, ASS1, ASTE1, ASTILCS, ASTN2, ASXL1, ASXL2, ASXL3, ATAD2, ATAD2B, ATAD3A, ATAD3B, ATAD5, ATAT1,
ATE1, ATF1, ATF3, ATF4, ATF5, ATF6, ATF6-DT, ATF7, ATF7-NPFF, ATF7IP, ATF7IP2, ATG101, ATG12, ATG13, ATG14, ATG16L1, ATG16L2, ATG2A, ATG3, ATG4A, ATG4B, ATG4C, ATG4D, ATG5, ATG7,
ATG9A, ATG9B, ATL1, ATL2, ATL3, ATM, ATMIN, ATN1, ATOH8, ATOSA, ATOSB, ATP13A1, ATP13A2, ATP13A3, ATP13A4, ATP1A1, ATP1A1-AS1, ATP1B1, ATP1B3, ATP23, ATP2A1, ATP2A1-AS1, ATP2A2, ATP2A3, ATP2B1,
ATP2C1, ATP5F1B, ATP5F1D, ATP5F1E, ATP5IF1, ATP5MC1, ATP5MC2, ATP5MC3, ATP5ME, ATP5MF, ATP5MF-PTCD1, ATP5MG, ATP5MJ, ATP5MK, ATP5PB, ATP5PD, ATP5PF, ATP5PO, ATP6AP1, ATP6AP1-DT, ATP6V0A1, ATP6V0B, ATP6V0C, ATP6V0D1, ATP6V0D1-DT,
ATP6V0E1, ATP6V0E1P4, ATP6V0E2, ATP6V0E2-AS1, ATP6V1A, ATP6V1C1, ATP6V1D, ATP6V1E1, ATP6V1E2, ATP6V1F, ATP6V1G1, ATP6V1G2, ATP6V1G2-DDX39B, ATP6V1H, ATP7A, ATP7B, ATP8A1, ATP8B1-AS1, ATP8B2, ATP8B3, ATPAF1, ATPAF2, ATPSCKMT, ATR, ATRAID,
ATRNL1, ATRX, ATXN1, ATXN10, ATXN1L, ATXN2, ATXN2L, ATXN7, ATXN7L1, ATXN7L2, ATXN7L3B, AUNIP, AUP1, AURKA, AURKAIP1, AURKB, AUTS2, AVL9, AVP, AVPI1, AVPR1B, AVPR1B-DT, AXL, AZI2, AZIN1,
AZIN2, B2M, B3GALNT2, B3GALT6, B3GALT9, B3GAT1, B3GAT3, B3GLCT, B3GNT4, B3GNT9, B4GALNT4, B4GALT1-AS1, B4GALT3, B4GALT5, B4GALT6, B4GALT7, B4GAT1, B4GAT1-DT, B9D1, B9D2, BABAM1, BABAM2, BACC1, BACE1, BACE2,
BACH2, BAG1, BAG3, BAG5, BAG6, BAHCC1, BAIAP2, BAIAP2-DT, BAIAP2L1, BAK1, BAMBI, BANF1, BANK1, BANP, BAP1, BARHL1, BARX1, BARX1-DT, BASP1, BASP1-AS1, BATF3, BAX, BAZ1A, BAZ1A-AS1, BAZ2A,
BBC3, BBIP1, BBLN, BBOF1, BBS1, BBS10, BBS12, BBS4, BBS5, BBX, BCAN-AS2, BCAR1, BCAR3, BCAS2, BCAS3, BCAS4, BCAT1, BCAT2, BCCIP, BCDIN3D, BCDIN3D-AS1, BCKDHA, BCKDHB, BCKDK, BCL11B,
BCL2L1, BCL2L11, BCL2L13, BCL3, BCL6, BCL6B, BCL7B, BCL7C, BCL9L, BCLAF1, BCORL1, BCR, BCS1L, BDKRB2, BDNF-AS, BDP1, BECN1, BEND3, BEND6, BEST1, BET1L, BFSP1, BHLHE40, BHLHE40-AS1, BICD1,
BICD2, BICRA, BICRA-AS2, BIN3, BIRC2, BIRC3, BIRC5, BIRC6, BIVM, BKGD, BLCAP, BLM, BLMH, BLOC1S1, BLOC1S2, BLOC1S3, BLOC1S5, BLOC1S5-TXNDC5, BLOC1S6, BLTP3B, BLTP3B-DT, BMAL1, BMERB1, BMF, BMI1,
BMP1, BMP2, BMP3, BMP4, BMP6, BMP8B, BMPER, BMPR1A, BMPR2, BMS1, BMS1P4, BMS1P4-AGAP5, BNC1, BNC2, BNIP1, BNIP2, BNIP3, BNIP3P1, BOC, BOD1, BOD1L1, BOLA1, BOLA3, BOLA3-DT, BOLL,
BORA, BORCS7, BORCS8, BPGM, BPHL, BPIFB4, BPNT1, BPNT2, BPTF, BRAF, BRAP, BRAT1, BRCA2, BRD2, BRD3, BRD3OS, BRD7, BRD7P5, BRD8, BRD9, BRD9P1, BRF1, BRF2, BRI3, BRIX1,
BRK1, BRMS1, BRMS1L, BROX, BRPF1, BRSK1, BRSK2, BRWD1, BRWD3, BSCL2, BSDC1, BSG, BSN, BSN-DT, BTAF1, BTBD1, BTBD2, BTBD3, BTBD6, BTBD8, BTBD9, BTD, BTF3, BTF3L4, BTG1,
BTG2, BTG2-DT, BTK, BTN2A2, BTN2A3P, BTNL12P, BTRC, BUB1B, BUB3, BUD13, BUD13-DT, BUD23, BUD31, BX284668.6, BX323046.1, BYSL, BZW1, BZW1-AS1, BZW2, C10orf143, C10orf53, C10orf67, C10orf67-AS1, C10orf88, C11orf24,
C11orf58, C11orf68, C11orf71, C11orf91, C11orf96, C11orf98, C12orf43, C12orf57, C12orf76, C14orf119, C14orf93, C15orf40, C15orf61, C15orf62, C16orf46, C16orf86, C16orf95, C16orf95-DT, C17orf100, C17orf113, C17orf114, C17orf67, C17orf75, C18orf32, C18orf54,
C19orf12, C19orf25, C19orf38, C19orf44, C19orf47, C19orf48P, C19orf53, C1D, C1GALT1, C1GALT1C1L, C1orf122, C1orf159, C1orf174, C1orf35, C1orf52, C1orf56, C1orf74, C1QBP, C1QL4, C1QTNF6, C1RL, C1RL-AS1, C2, C20orf204, C20orf96,
C21orf58, C21orf91, C22orf23, C22orf39, C22orf46P, C2CD2, C2CD2L, C2CD3, C2CD4A, C2CD4C, C2CD5, C2orf15, C2orf42, C2orf68, C2orf76, C2orf92, C3orf18, C3orf38, C3orf52, C3orf80, C4orf33, C4orf36, C4orf46, C5AR1, C5orf15,
C5orf22, C5orf24, C5orf34, C5orf52, C5orf63, C6orf120, C6orf136, C6orf47, C6orf52, C6orf62, C6orf89, C7orf25, C7orf57, C8G, C8orf33, C8orf44, C8orf76, C8orf82, C8orf88, C9, C9orf163, C9orf40, C9orf43, C9orf72, C9orf78,
C9orf85, CA11, CA13, CA2, CA5BP1, CAAP1, CAB39, CAB39L, CABIN1, CABLES1, CABLES2, CABP1, CABYR, CACFD1, CACNA1A, CACNA1F, CACNA1H, CACNA1I, CACNA2D4, CACNB2, CACNB3, CACNG2, CACTIN, CACUL1, CACYBP,
CADM1, CAGE1, CALB2, CALCOCO1, CALCOCO2, CALD1, CALM1, CALM2, CALM3, CALR, CALR3, CAMK1D, CAMK2N1, CAMK2N2, CAMK4, CAMKK2, CAMKMT, CAMKV, CAMLG, CAMSAP1, CAMSAP2, CAMSAP3, CAMTA1, CAMTA2, CAND1,
CAND2, CANT1, CANX, CAP1, CAP1P2, CAPG, CAPN1, CAPN1-AS1, CAPN12, CAPN14, CAPN15, CAPN5, CAPN7, CAPNS1, CAPRIN1, CAPRIN2, CAPS2, CAPZA1, CAPZA2, CAPZB, CARD10, CARD8, CARM1, CARMIL1, CARMIL2,
CARNMT1, CARS1, CARS2, CASC11, CASC2, CASC3, CASD1, CASKIN2, CASP2, CASP4, CASP6, CASP7, CASP9, CAST, CASZ1, CAT, CATIP-AS1, CATSPER2P1, CATSPERD, CATSPERG, CAV1, CAV2, CAV2-DT, CAVIN1, CAVIN3,
CBFA2T2, CBFA2T3, CBFB, CBL, CBLB, CBLC, CBLL1, CBLN1, CBLN3, CBR1, CBR3-AS1, CBR4, CBX1, CBX2, CBX3, CBX3P2, CBX4, CBX5, CBX6, CBX8, CBY1, CC2D2B, CCAR1, CCAR2, CCBE1,
CCDC106, CCDC107, CCDC12, CCDC121, CCDC124, CCDC125, CCDC126, CCDC127, CCDC13, CCDC134, CCDC136, CCDC137, CCDC14, CCDC142, CCDC148, CCDC150, CCDC157, CCDC159, CCDC160, CCDC163, CCDC167, CCDC174, CCDC175, CCDC178, CCDC18,
CCDC181, CCDC183, CCDC184, CCDC186, CCDC191, CCDC24, CCDC25, CCDC28B, CCDC3, CCDC30, CCDC33, CCDC34, CCDC38, CCDC39-AS1, CCDC40, CCDC42, CCDC43, CCDC47, CCDC51, CCDC57, CCDC59, CCDC6, CCDC61, CCDC62, CCDC66,
CCDC69, CCDC7, CCDC71, CCDC71L, CCDC77, CCDC8, CCDC80, CCDC82, CCDC83, CCDC85C, CCDC86, CCDC87, CCDC88A, CCDC88B, CCDC88C, CCDC90B, CCDC91, CCDC92, CCDC92B, CCDC93, CCDC97, CCHCR1, CCM2, CCN1, CCN2,
CCNA1, CCNB1, CCNB2, CCNC, CCND1, CCND3, CCNDBP1, CCNE1, CCNG1, CCNG2, CCNH, CCNI, CCNJL, CCNK, CCNL1, CCNL2, CCNO, CCNO-DT, CCNQ, CCNT1, CCNT2, CCNYL2, CCP110, CCPG1, CCS,
CCSER2, CCT2, CCT3, CCT4, CCT5, CCT6B, CCT6P1, CCT6P3, CCT7, CCT8, CCZ1B, CCZ1P1, CD101-AS1, CD151, CD164, CD2BP2, CD300LG, CD320, CD44, CD46, CD55, CD59, CD63, CD63-AS1, CD68,
CD72, CD81, CD83, CD99, CD99L2, CD99P1, CDADC1, CDAN1, CDC123, CDC14A, CDC14B, CDC16, CDC20, CDC20-DT, CDC20B, CDC23, CDC25A, CDC25B, CDC25C, CDC26, CDC27, CDC37, CDC37L1, CDC37L1-DT, CDC40,
CDC42BPA, CDC42BPG, CDC42EP4, CDC42SE1, CDC45, CDC50A, CDC6, CDC7, CDC73, CDCA3, CDCA4, CDCA5, CDCA7, CDCA7L, CDCA8, CDH13-AS2, CDH2, CDH22, CDH24, CDHR2, CDIN1, CDIPT, CDIPTOSP, CDK1, CDK10,
CDK11A, CDK11B, CDK12, CDK13, CDK14, CDK16, CDK17, CDK18, CDK2, CDK20, CDK2AP2, CDK4, CDK5R2, CDK5RAP1, CDK5RAP2, CDK6, CDK7, CDK9, CDKAL1, CDKL2, CDKL3, CDKN1A, CDKN1B, CDKN1C, CDKN2A,
CDKN2AIP, CDKN2B, CDKN2B-AS1, CDKN2C, CDKN2D, CDKN3, CDON, CDR2, CDR2-DT, CDR2L, CDRT15P3, CDS2, CDT1, CDV3, CDYL, CDYL-AS1, CEACAM1, CEACAM7, CEACAM8, CEBPA, CEBPA-DT, CEBPB, CEBPB-AS1, CEBPG, CEBPZ,
CECR2, CELF1, CELF2, CELF3, CELF4, CELF5, CELSR1, CEMIP, CEMIP2, CENPA, CENPB, CENPBD1P, CENPC, CENPF, CENPH, CENPK, CENPL, CENPM, CENPN, CENPO, CENPP, CENPQ, CENPS, CENPS-CORT, CENPT,
CENPU, CENPV, CENPW, CENPX, CEP104, CEP112, CEP120, CEP126, CEP128, CEP131, CEP135, CEP15, CEP152, CEP162, CEP164, CEP164P1, CEP170, CEP250, CEP295, CEP295NL, CEP350, CEP41, CEP43, CEP44, CEP55,
CEP57, CEP63, CEP68, CEP70, CEP72, CEP78, CEP83, CEP83-DT, CEP85, CEP89, CEP95, CEP97, CEPT1, CERCAM, CERKL, CEROX1, CERS4, CERS5, CERS6, CERT1, CES2, CES3, CFAP119, CFAP126, CFAP144,
CFAP184, CFAP20, CFAP206, CFAP210, CFAP221, CFAP251, CFAP263, CFAP276, CFAP298, CFAP298-TCP10L, CFAP300, CFAP36, CFAP410, CFAP418, CFAP43, CFAP44, CFAP52, CFAP54, CFAP57, CFAP58, CFAP58-DT, CFAP61, CFAP65, CFAP65-AS1, CFAP68,
CFAP69, CFAP70, CFAP73, CFAP74, CFAP77, CFAP96, CFAP97, CFAP99, CFDP1, CFL1, CFL2, CFLAR, CGAS, CGB1, CGB2, CGB7, CGGBP1, CGRRF1, CHAC1, CHAF1A, CHCHD1, CHCHD10, CHCHD2, CHCHD2P1, CHCHD3,
CHCHD5, CHCHD6, CHCHD7, CHD1, CHD1L, CHD2, CHD4, CHD5, CHD6, CHD7, CHD8, CHD9, CHDH, CHEK1, CHEK2, CHERP, CHFR, CHGB, CHIC2, CHID1, CHIT1, CHKA, CHKB, CHKB-CPT1B, CHKB-DT,
CHLSN, CHMP1A, CHMP1B, CHMP2A, CHMP3, CHMP4A, CHMP4B, CHMP5, CHN1, CHORDC1, CHP1, CHPF, CHRM1-AS1, CHRNA5, CHRNA7, CHRNB1, CHROMR, CHST1, CHST10, CHST11, CHST12, CHST13, CHST15, CHST8, CHST9,
CHSY1, CHSY3, CHTF18, CHTOP, CHUK, CHURC1, CHURC1-FNTB, CIAO1, CIAO2A, CIAO2B, CIAO3, CIAPIN1, CIBAR1, CIBAR1-DT, CIC, CIDECP1, CIITA, CIMIP2C, CINP, CIP2A, CIPC, CIRBP, CIRSR, CISD1, CISD2,
CISD3, CISTR, CIT, CITED2, CITED4, CIZ1, CKAP2, CKAP2-DT, CKAP4, CKAP5, CKB, CKLF, CKLF-CMTM1, CKMT2-AS1, CKS1B, CKS2, CLASP1, CLASP2, CLASRP, CLBA1, CLCF1, CLCN2, CLCN6, CLCN7, CLDN1,
CLDN12, CLDN15, CLDN16, CLDN4, CLDN6, CLDN9, CLDND1, CLEC12B, CLEC16A, CLHC1, CLIC4, CLINT1, CLIP1, CLK1, CLK2, CLK3, CLK4, CLMB, CLMN, CLN3, CLN6, CLN8, CLN8-AS1, CLNS1A, CLOCK,
CLP1, CLPB, CLPP, CLPSL2, CLPTM1, CLPTM1L, CLPX, CLSTN1, CLSTN3, CLTA, CLTB, CLTC, CLTCL1, CLU, CLUH, CLUL1, CLYBL, CMAS, CMBL, CMC1, CMC2, CMTM3, CMTM7, CMTR2, CNBD2,
CNBP, CNEP1R1, CNGA4, CNGB1, CNIH1, CNIH2, CNIH3, CNN2, CNN3, CNNM2, CNNM4, CNOT1, CNOT10, CNOT12, CNOT2, CNOT3, CNOT4, CNOT6, CNOT6L, CNOT7, CNOT8, CNP, CNPPD1, CNPY2, CNPY4,
CNST, CNTD1, CNTFR, CNTLN, CNTN1, CNTN4, CNTN5, CNTNAP2, COA1, COA3, COA4, COA5, COA6, COA6-AS1, COA7, COA8, COASY, COBL, COBLL1, COG1, COG2, COG3, COG4, COG5, COG6,
COG8, COIL, COL12A1, COL13A1, COL16A1, COL18A1, COL19A1, COL1A1, COL22A1, COL25A1, COL25A1-DT, COL27A1, COL4A4, COL5A1, COL6A2, COL6A4P1, COL7A1, COL8A1, COL8A2, COMMD1, COMMD2, COMMD3, COMMD3-BMI1, COMMD4, COMMD6,
COMMD7, COMMD9, COMT, COMTD1, COP1, COPA, COPE, COPG1, COPS2, COPS3, COPS4, COPS5, COPS6, COPS7A, COPS7B, COPS8, COPS8-DT, COPS9, COPZ1, COQ10A, COQ10B, COQ2, COQ4, COQ5, COQ6,
COQ7, COQ7-DT, COQ8A, COQ9, CORO1A, CORO1B, CORO1C, CORO2A, CORO2B, CORO6, CORO7, COSMOC, COTL1, COX10, COX10-DT, COX11, COX14, COX16, COX17, COX19, COX20, COX5A, COX5B, COX6A1, COX7A1,
COX7A2, COX7A2L, COX7C, COX8A, COX8C, COXFA4, COXFA4L3, CP, CPA4, CPAMD8, CPAP, CPD, CPE, CPEB1, CPEB1-AS1, CPEB2, CPEB3, CPEB4, CPLANE2, CPLX1, CPLX2, CPNE1, CPNE2, CPNE7, CPNE8,
CPSF1, CPSF2, CPSF3, CPSF4, CPSF6, CPSF7, CPTP, CPVL, CRABP2, CRACD, CRACDL, CRACR2A, CRADD, CRAMP1, CRAT, CRBN, CREB1, CREB3, CREB3L1, CREB3L2, CREB3L4, CREB5, CREBL2, CREBRF, CREBZF,
CREG2, CRELD2, CREM, CRHR1, CRHR2, CRIM1, CRIM1-DT, CRIPT, CRISPLD2, CRK, CRKL, CRLF1, CRLF3, CRLS1, CRMP1, CRNKL1, CROCC, CROCCP2, CROT, CRTAC1, CRTC2, CRTC3, CRTC3-AS1, CRY2, CRYBB2P1,
CRYBG1, CRYBG2, CRYBG3, CRYM, CRYZ, CS, CSAD, CSDE1, CSE1L, CSE1L-DT, CSGALNACT2, CSK, CSKMT, CSNK1A1, CSNK1D, CSNK1E, CSNK1G1, CSNK1G2, CSNK1G3, CSNK2A1, CSNK2A2, CSNK2B, CSPG5, CSPP1, CSRNP1,
CSRNP2, CSRNP3, CSRP1, CSRP1-AS1, CST3, CST9, CSTB, CSTF1, CSTF2, CSTF2T, CSTF3, CSTF3-DT, CSTPP1, CT62, CT70, CT75, CT83, CTBP1, CTBP1-DT, CTBP2, CTBS, CTC1, CTCF, CTDNEP1, CTDP1,
CTDP1-DT, CTDSP1, CTDSPL, CTDSPL2, CTH, CTNNA1, CTNNA1-AS1, CTNNA2, CTNNB1, CTNNBIP1, CTNNBL1, CTNND2, CTNS, CTPS1, CTR9, CTRL, CTSA, CTSB, CTSC, CTSD, CTSV, CTTN, CTTNBP2NL, CTU1, CTU2,
CTXN1, CUEDC1, CUEDC2, CUL2, CUL4A, CUL4B, CUL5, CUL7, CUL9, CUX1, CWC15, CWC22, CWC25, CWC27, CWF19L1, CWF19L2, CXADR, CXCL12, CXCL2, CXCL8, CXCR4, CXorf58, CXXC1, CXXC4, CXXC5,
CXXC5-AS1, CYB561, CYB561A3, CYB561D1, CYB561D2, CYB5A, CYB5B, CYB5D1, CYB5D2, CYB5R1, CYB5R4, CYB5R5, CYBC1, CYC1, CYCS, CYFIP2, CYLD, CYP1B1, CYP1B1-AS1, CYP20A1, CYP26B1, CYP2E1, CYP2J2, CYP2R1, CYP2W1
